Organism: Homo sapiens
Source: ChEA3 tissue library, fibroblast
Content: genes co-expressed with the factor in samples of this tissue

Co-expressed genes (300):
RP11-89K10.2 GJB3 ANP32AP1 NPSR1 GPR15LG COL17A1 TMEM178A DSC3 KCTD8 LAMC2 EPPK1 GJB6 IGKV1OR9-2 TRAV32 RP11-2A1.1 ADAM5 GALR3 AC128677.3 LYPD2 AC006539.6 GNA15 DPY19L2P5 TP63 TNS4 PKP1
LAMB3 HEPHL1 FGFBP1 CNTNAP3P2 KRT5 TLE6 SMIM21 CLIC5 SFN LAMA3 RP11-241F15.7 KRT17 IFNK RP3-339A18.3 FAT2 C6orf15 KLK9 RP11-578F21.13 RP11-1281K21.1 RP5-1125M8.3 SPRR1A IGHV3-35 WFDC5 RNASE1 HCAR2
SNRPCP9 LAD1 FRG2DP SERPINB5 FRG2IP CTB-31N19.2 KRT14 MKRN6P MT1X ANXA8 KRT6A OR56A1 KRT16P4 BP-21264C1.1 RP11-599B13.8 RP11-864G5.7 OR2AF1P CD1B ITGB4 CALML3 RP4-604G5.3 GJB4 PIK3AP1 IGFL2 RP11-302K17.3
NTRK2 RP11-354B3.1 SOX14 DUX4L51 RP11-440L16.1 RP11-241F15.1 ARL15 RP11-3B12.4 RP11-75A5.1 ITGB6 SPINK7 UBDP1 TRIM29 RP11-506K19.2 RP11-417B4.3 ANXA3 KRT16P6 OR51F4P RP11-502M1.1 FA2H C19orf33 PPIAP28 TGM1 SCEL GJB5
S100A2 MTATP6P31 RP11-807H22.5 IRF6 XXBAC-BPG299F13.15 CD70 XXBAC-BPG181B23.6 IGLV3-17 CFAP276 IL38 RP11-340I6.4 CFTRP1 RP11-328P23.3 USP9YP21 GPHB5 RNF32 SDR16C5 CRNN CYP3A7 CDHR1 GJB2 KLRG2 PLEKHA7 TRGV7 DEFB136
HORMAD1 PTGER4P2 CERS3 JUP PARD6A ANXA8L1 RP11-419M24.4 ALOX12B AL022345.11 AC006427.2 CXCR1 OTOGL CDK2AP2P2 LA16C-306E5.2 TNFSF9 TRAJ49 KRT75 RNF180 RP11-118M12.1 TXNP5 RPTN GRHL3 RP1-19N1.1 OR5AZ1P CDSN
CD58 RP11-807H22.6 CLCA2 GABRA2 ASCL2 CD177 FGF20 NPAP1P7 NECTIN4 OR5M4P TRAV31 PRR15 RP11-589M2.1 LEMD1 TRAV41 ANKRD20A9P RP11-1315F8.2 TSPAN15 IRX4 TRAV30 C1orf116 GPBAR1 IGLV1-36 KIR2DS2 CFL1P8
RP11-259G18.1 SNRPCP17 RP11-49G2.4 CCDC61 SNAI3 FXYD4 CNFN CCDC160 TSPEAR PKP3 GPR87 OR2T1 RP1-313L4.4 RP11-1195F20.7 LGALS9 EVPL S100A10 RP11-60C6.6 RP11-959F10.6 MTCO2P25 AC006033.22 RP11-2G1.3 SOX15 SCNN1B PAX9
FGD3 ABCC6P1 ILDR2 SHISA5 TNFRSF21 NANOS1 PEX7 PSMB8 AC009238.8 ORM1 AFAP1L2 VGLL1 GREP1 TRBV3-1 RP11-657G5.2 GPA33 NUBP2 UOX PTGER1 KLK14 ABCC6P2 KRT16P5 ACSL5 OR4F2P RP11-455J15.1
STX10 SERINC2 AC003958.6 TDO2 PRR21 PHB1P10 KRT6B RP11-8L8.1 ITGA6 SUGCT IFNL2 BCRP1 ZFHX3 OVOL1 LY86 OTOP3 RNASE7 OBP2A OLFML3 PI3 RP1-128O3.5 ZNF696 AC007326.1 VWA1 AC007325.2
ADAT3 RP11-318C24.1 CD83 OR10T1P CACNG4 KRABD1 CARD10 VENTXP2 RP11-323I15.2 RP11-204M4.2 OR4M1 HEY2 ROPN1L RP11-1365D11.1 TFCP2L1 SLC17A8 SUSD2 NDUFS8 KANK4 AZIN2 CLDN5 CTD-2207O23.12 ZNF725P G6PC3 STN1
OR11L1 RP11-454L9.2 POU2AF2 RP11-12J10.3 LGALS3BP HNRNPKP2 DNAAF3 H2AZP4 SPRR4 SLAMF8 SPX SNCG SESN1 MMP8 HBQ1 OR6N1 WDFY4 DSG3 OR7D1P PPP1R26P2 OR4C4P ST6GALNAC2P1 ACAA1 HOXD1 CH507-9B2.2

Transcription factor: ZBED2 (zinc finger BED-type containing 2)
